# RELB (RELB proto-oncogene, NF-kB subunit)

Organism: Homo sapiens
Source: ChEA3 tissue library, ovary
Content: genes co-expressed with the factor in samples of this tissue

Co-expressed genes (300):
PIM3, UBALD2, CHMP4B, FASTK, EHD1, TICAM1, ARL8A, PCED1A, TRABD, NKX6-2, MAP2K3, MED24, SLC66A2, RPS28, SLC75A1, SH3BP5L, PPP1R12C, GRK2, CTDP1, SIRT7, CST6, BCL3, UBXN6, CAPN12, RP11-715G15.2,
NDUFAF8, CEMP1, TWF2, COL8A1, SFN, LCE3D, LAMP1, GRK6, THAP4, STK25, LMF2, NFATC1, PPP1R14B, SLC39A13, CYTH1, PIK3CD, DGKQ, FGF8, RPL27A, CCM2, PKP3, NSUN5P2, NFKB2, SLC25A37, SBF1,
AC079150.2, CHRNE, RP11-402P6.13, HOMER3, REEP4, GCC1, EMD, KLC1, RP11-8L18.2, DGKZ, ZMIZ2, RPS6KA4, IZUMO4, CH507-9B2.5, SLC2A4RG, CEP170B, SYNGR2, GMEB2, TTI2, TEPSIN, MGAT4B, PROSER2, PLEKHM2, CORO7, KLF2,
MTND6P12, MT1M, HDAC7, RNF166, IRF7, KIAA2013, FAM89B, SOX15, RNASEH2C, GIPC1, MRNIP, CAPN1, GUK1, ZDHHC8, BBC3, DBNL, ADAM15, ARHGAP45, HELZ2, POLD4, D2HGDH, SCNN1D, ANKRD13D, TBC1D22A, NSUN5,
POMGNT2, UBE2J2, AP5B1, JDP2, WDR18, GET4, SIPA1, ARHGEF26, RP11-328L11.1, FZR1, PRKD2, RP11-113I24.1, SIVA1, ARFRP1, RNH1, GMPSP1, FAU, HSPBP1, RNF126, RP11-126D17.1, PTPN1, LCMT2, RP11-356M20.2, BCAR1, RP11-889L3.4,
SH2B1, PNPLA2, RP11-366M4.17, INF2, LIMD2, CORO1A, GMIP, ARHGAP4, ATG4B, LCE3E, S1PR4, TYMP, REXO1, RAD9A, DVL1, NOTCH1, PNPLA6, TMEM129, LDLRAP1, CTBP1, RAC2, ABTB1, TNFRSF4, ATXN7L3, CSK,
PHRF1, CORO1B, FRMD8, YJU2B, JMJD8, DNAJB5P1, SDF2L1, ATP6V0C, HDAC10, TSSC4, SNX8, RHBDF2, RP11-306K13.1, STIMATE, RP11-777B9.5, MICALL2, GAK, IRAK1, LSMEM2, RASSF1, VSTM1, WFDC5, POLR2E, EMC3-AS1, PWWP2B,
POLR2L, RPL10AP2, SLC2A6, CCDC88C, TBC1D10C, MED16, KISS1, CLPTM1L, OGFR, FGF23, IKBKG, TOM1, MAPK9, PAGR1, TP53I13, BORCS8-MEF2B, RPS23P8, RASGRP2, MAP1S, MMP9, CYBC1, KIAA0930, SGSH, FAM174C, VEGFB,
TPRA1, RANGAP1, TMEM161A, AGAP3, DUS1L, PDLIM2, CTD-2510F5.6, RNF44, TEDC1, RALGDS, ZNF446, ATP2A3, UPF1, ARHGEF1, TMEM175, AGAP2, TMEM259, ALDH16A1, DGCR2, BOLA2B, VPS51, ATP13A2, CARMIL2, PLXNA1, ARTN,
IER2, SCO2, DENND4B, AMDHD2, APH1A, AGRN, RPS21, CD79B, WNT7B, SOX12, ARFGAP1, MZT2B, GMPPB, TXNL4A, FADS3, MAPKAPK2, MT1E, COPE, GPR132, FHOD1, NELFA, CCNQ, RP11-563H6.1, MT2A, RP11-691N7.6,
CIAO3, BAX, KMT2B, RFX1, HBA1, TTYH3, KDM4B, LMNA, ADAM8, DTX2, SOCS1, SIN3B, PPP2R5B, CD151, SLX1A, CCL21, TSR3, MIEF2, IL4I1, FOXK1, ATG16L2, ARPC1B, CTSZ, TCIRG1, NBEAL2,
YIPF2, NCOR2, GPR68, RELT, FCGR2A, CARS2, R3HDM4, BORCS6, STK33P1, SEPTIN9, PTPRCAP, RASAL3, SH3TC1, PACS2, TBCD, MT1P3, BEX5, FAAP100, ZFTRAF1, IMP3, TECPR1, MLXIP, PARP10, FARSA, C1orf159
